Organism: Homo sapiens
Source: Blood transcription modules (Li and others, 2014)

Genes (11):
- NCBP2 (nuclear cap binding protein subunit 2)
- NUP107 (nucleoporin 107)
- NUP133 (nucleoporin 133)
- NUP155 (nucleoporin 155)
- NUP160 (nucleoporin 160)
- NUP205 (nucleoporin 205)
- NUP42 (nucleoporin 42)
- NUP54 (nucleoporin 54)
- SEH1L (SEH1 like nucleoporin)
- SLBP (stem-loop histone mRNA binding protein)
- UPF3B (UPF3B regulator of nonsense mediated mRNA decay)

Module: nuclear pore, transport; mRNA splicing, processing (M143)
